Pseudomonas putida S16: curated Gene Ontology annotations
Source: UniProt-GOA
Evidence codes: IDA direct assay

nicotine catabolic process (biological process, GO:0019608)
- hspA (6-hydroxy-3-succinoylpyridine 3-monooxygenase HspA): involved in, IDA PMID:18203859
